# Spontaneous Hemolytic Crises

Organism: Homo sapiens
Source: Harmonizome dataset DisGeNET Gene-Disease Associations
Set type: disease
Association: gene-disease associations curated from genetic association studies
Measurement: genetic association by data aggregation from genome-wide association and other genetic association studies

Genes (7):
- ANK1 (ankyrin 1)
- EPB42 (erythrocyte membrane protein band 4.2)
- GPI (glucose-6-phosphate isomerase)
- SLC2A1 (solute carrier family 2 member 1)
- SLC4A1 (solute carrier family 4 member 1 (Diego blood group))
- SPTA1 (spectrin alpha, erythrocytic 1)
- SPTB (spectrin beta, erythrocytic)

Link: https://www.disgenet.org/browser/0/1/0/C4025184
